Organism: Homo sapiens
Source: CellMarker 2.0
Tissue: Stomach
Condition: Gastric cancer

Marker genes (3):
- CBLIF (cobalamin binding intrinsic factor): reported as GIF; experiment (PMID 32685004)
- PGC (progastricsin): experiment (PMID 32685004)
- PGA5 (pepsinogen A5): experiment (PMID 32685004)

Cell type: Chief cell, Stomach, Gastric cancer
Papers: Nuclear MYH9-induced CTNNB1 transcription, targeted by staurosporin, promotes gastric cancer cell anoikis resistance and metastasis. Theranostics 2020 (PMID 32685004)
